Disease: Erythrokeratodermia variabilis
Species: Homo sapiens
Database: DisGeNET, all sources
UMLS: C0265961
Class: Disease or Syndrome

Score 0.3 or more (7):
GJB3 GJB4 GJA1 KDSR KRT83 LORICRIN TRPM4

Score 0.1 to 0.3 (1):
- SMIM12 (small integral membrane protein 12)

Score below 0.1, mostly text-mined (5):
- ELOVL4 (ELOVL fatty acid elongase 4)
- HSPA4 (heat shock protein family A (Hsp70) member 4)
- IL17A (interleukin 17A)
- LOXL2 (lysyl oxidase like 2)
- FAM111B (FAM111 trypsin like peptidase B)
